Organism: Rattus norvegicus
Source: miEAA, miRTarBase mature

microRNAs (2):
- rno-miR-99a-5p
- rno-miR-494-3p

microRNA set: Bmpr2
